# abnormal small intestine goblet cell morphology

Organism: Mus musculus
Source: Mouse Genome Informatics, Mammalian Phenotype annotations of single-gene genotypes

any structural anomaly of the glandular simple columnar epithelial cell found in the mucosal lining of the small intestine, whose primary function is to secrete gel-forming mucins, the major components of mucus

Genes whose perturbation gives this phenotype (3):
- Cftr (CF transmembrane conductance regulator): Cftr<tm1Hsc>/Cftr<tm1Hsc> PMID:8589719
- E2f4 (E2F transcription factor 4): E2f4<tm1Jrn>/E2f4<tm1Jrn> PMID:10983977
- Tcf7l2 (transcription factor 7 like 2, T cell specific, HMG box): Tcf7l2<tm1.1(EGFP/cre)Mrc>/Tcf7l2<tm1.1(EGFP/cre)Mrc> PMID:21383188

Further genes annotated to more specific terms (4):
- Usp22 (ubiquitin specific peptidase 22)
- Lpo (lactoperoxidase)
- Arhgap17 (Rho GTPase activating protein 17)
- Cldn15 (claudin 15)

Identifier: MP:0013792
Synonyms: abnormal goblet cell of epithelium of small intestine morphology; abnormal goblet cell of small intestine morphology; abnormal small intestinal goblet cell morphology
Parent terms: is a abnormal intestine goblet cell morphology; is a abnormal small intestinal villus morphology
Child terms with annotated genes: abnormal intestinal villus goblet cell morphology (5); abnormal small intestine goblet cell number (1)
